GO term: regulation of melanization defense response
Species: Drosophila melanogaster
Database: Gene Ontology annotations
Description: Any process that affects the rate, extent or location of the melanization defense response during injury or invasion.
Identifier: GO:0035007
Synonyms: regulation of melanization defence response
Parent terms: is a regulation of secondary metabolic process; is a regulation of innate immune response
Regulates: regulates melanization defense response
Child terms with annotated genes: positive regulation of melanization defense response (14); negative regulation of melanization defense response (5); regulation of melanotic encapsulation of foreign target (3)
Aspect: biological process
Evidence codes: IMP mutant phenotype

Genes annotated directly (2):
- Hayan (hayan): involved in, IMP PMID:22227521
- PGRP-LC (Peptidoglycan recognition protein LC): involved in, IMP PMID:18308747

Further genes annotated to more specific terms (18):
- CG3700 (uncharacterized protein)
- GNBP3 (Gram-negative bacteria binding protein 3)
- psh (persephone)
- CG9733 (uncharacterized protein)
- bnl (branchless)
- modSP (modular serine protease)
- teq (Tequila)
- lwr (lesswright)
- Uba2 (Ubiquitin-like activating enzyme 2)
- Spn27A (Serpin 27A)
- btl (breathless)
- CG1299 (uncharacterized protein)
- CG30371 (uncharacterized protein)
- Spn77Ba (Serpin 77Ba)
- CG30375 (uncharacterized protein)
- CG4927 (uncharacterized protein)
- Spn28Dc (Serpin 28Dc)
- Sp7 (Serine protease 7)
